Relations of Homo sapiens KRTAP5-3 in curated interaction databases, through Pathway Commons

KRTAP5-3 interacts with ADAMTSL4 (IntAct/BioGRID) [PMID 32296183]; CATSPER1 (IntAct/BioGRID) [PMID 32296183]; CRCT1 (IntAct/BioGRID) [PMID 32296183]; CYSRT1 (IntAct/BioGRID) [PMID 32296183]; DDX24 (BioGRID) [PMID 35864588]; ECM1 (IntAct/BioGRID) [PMID 32296183]; FBXO34 (IntAct/BioGRID) [PMID 32296183]; FUCA2 (IntAct/BioGRID) [PMID 32296183]; GLRX3 (IntAct/BioGRID) [PMID 32296183]; HOXA1 (IntAct/BioGRID) [PMID 32296183]; KPRP (IntAct/BioGRID) [PMID 32296183]; KRTAP1-3 (IntAct/BioGRID) [PMID 32296183]; KRTAP1-5 (IntAct/BioGRID) [PMID 32296183]; KRTAP10-8 (IntAct/BioGRID) [PMID 32296183]; KRTAP11-1 (IntAct/BioGRID) [PMID 32296183]; KRTAP15-1 (IntAct/BioGRID) [PMID 32296183]; KRTAP4-2 (IntAct/BioGRID) [PMID 32296183]; KRTAP5-1 (IntAct/BioGRID) [PMID 32296183]; KRTAP5-9 (IntAct/BioGRID) [PMID 32296183]; KRTAP9-2 (IntAct/BioGRID) [PMID 32296183]; KRTAP9-3 (IntAct/BioGRID) [PMID 32296183]; LCE1A (IntAct/BioGRID) [PMID 32296183]; LCE1B (IntAct/BioGRID) [PMID 32296183]; LCE1C (IntAct/BioGRID) [PMID 32296183]; LCE1D (IntAct/BioGRID) [PMID 32296183].
KRTAP5-3 interacts with LCE1F (IntAct/BioGRID) [PMID 32296183]; LCE2C (IntAct/BioGRID) [PMID 32296183]; LCE3A (IntAct/BioGRID) [PMID 32296183]; LCE3C (IntAct/BioGRID) [PMID 32296183]; LCE3D (IntAct/BioGRID) [PMID 32296183]; LCE3E (IntAct/BioGRID) [PMID 32296183]; LCE4A (IntAct/BioGRID) [PMID 32296183]; LCE5A (IntAct/BioGRID) [PMID 32296183]; LELP1 (IntAct/BioGRID) [PMID 32296183]; MEOX2 (BioGRID) [PMID 32296183]; NBPF19 (BioGRID) [PMID 32296183]; NOTCH2NLA (BioGRID) [PMID 32296183]; NOTCH2NLC (IntAct) [PMID 32296183]; NR4A3 (IntAct/BioGRID) [PMID 32296183]; NUFIP2 (IntAct/BioGRID) [PMID 32296183]; OTX1 (IntAct/BioGRID) [PMID 32296183]; POU4F2 (IntAct/BioGRID) [PMID 32296183]; RAMP3 (IntAct/BioGRID) [PMID 32296183]; RGS17 (IntAct/BioGRID) [PMID 32296183]; SMCP (IntAct/BioGRID) [PMID 32296183].